Organism: Mus musculus
Source: ChIP-Atlas target genes
Method: ChIP-seq peaks within 5 kb of the transcription start site, averaged over public experiments; at most 1,000 genes are listed

Genes ranked by mean peak score (1000):
Cldn34d, Brox, Aida, Dnajb4, Pde4c, Gm3336, Bcl6, Sh3bp5, Tmem245, Zfp142, Bcs1l, Bcl2a1b, Sdhaf1, Cox18, Pdlim1, Bcl2a1d, Gm9949, Adrb2, Tomm40l, Apoa2, Abcf1, Emc2, Spopl, Atp13a3, Itgb4,
Nkx2-2, Niban2, Pgs1, Nckap5, Nsun4, Xab2, Pet100, Pcp2, Itga7, Selenof, Hs2st1, Cyp4b1, Myd88, Acaa1a, Prrt1, Ppt2, Cxcl15, Icam4, Etv5, Yif1b, Ckap4, Pax6, Igfbp6, Tbxas1, Ncoa4,
Bcl2a1a, Tfcp2l1, Haspin, Ifit1bl2, Tmem243, Errfi1, Smg1, Gsn, 2010315B03Rik, Hook2, Dlst, Nadk, Ptprf, Ppm1b, Gatad2a, Nedd8, Gmpr2, Utp11, Dgcr6, Zfp41, Smbd1, Ifi27, Foxn3, Gas1, Bahcc1,
Gde1, Rassf7, Lmntd2, Josd1, Gtpbp1, Zcchc3, 6820408C15Rik, Vpreb3, 2410137M14Rik, Sbf2, Diaph1, Mdm4, Kcnc3, Spsb3, Nubp2, Prr15l, BC052040, Egfr, Btrc, Gapdhs, Plekhd1, Dnai4, Mier1, Prss48, Thbs3,
Mtx1, Cipc, Ptprj, Atp6v0d1, Agrp, Pcid2, Cul4a, Nhsl3, Ly6c1, Zfp51, Myo5c, Zfp869, Igsf6, Traf7, Mecom, Syt2, Epn3, Taok3, Flrt1, Stk39, Trip12, Fbxo36, Sod1, Pank1, Ppp2r2a,
Slc25a25, Krt7, Rmdn2, Stt3a, Sh2d4b, Epha4, Rasgef1a, Baiap2l1, Lrrfip1, Neto2, Ces1d, Sftpb, Pnp, Gps2, Magi3, Txndc2, Sdc4, Fcer1g, Pla2g6, Myom2, Arhgap17, Zfp296, Phaf1, Cyth1, Psmd1,
Nphp1, Mtln, Cdh3, Sf3b3, Cog4, Bcr, Sgo2a, Pgam2, Ankrd40cl, Timm10, Smtnl1, Fads3, Mpc2, Dcaf6, Ccdc192, Neu2, Tmem121b, Cish, Tbl2, Sfta2, Ppic, Prkci, Mocs1, Esyt2, Rad23b,
Nanog, Nr6a1, Gbp5, Mef2d, Sprtn, Exoc8, Ppl, Gramd2a, Dstn, Ppfibp2, Ly6c2, Epb41l1, Arhgap44, Rasd2, Efna1, Marveld1, Slc3a2, Yipf4, Ankrd33, Cops4, Ric8a, Bet1l, Ndst1, Tpcn1, Drc10,
Osbpl9, Tox4, Rab2b, Rtkn, Gemin4, Dbil5, Stimate, Myh14, Rasl11a, Slc16a10, Klf13, Rbp2, Lgi3, Rap1gap, Dpp4, Cep170b, F7, Gpr146, Dab2ip, Tbx10, Nudt8, Stk40, Ubap2, Kcne2, Rap2b,
Elf5, Aldh3a2, Cldn7, Cmtm4, Dhx35, Klf9, Atxn7l1, Rbm25, H4c14, Paxx, Clic3, Spaar, Hrct1, Drap1, AI837181, Rae1, Glrp1, Smyd5, Dynlrb2, Hnrnpul1, Slc39a9, Erh, Usp15, Scarf2, Syce1l,
Mon1b, Thg1l, Kdm3b, Borcs5, Fem1b, Acsl5, Usp33, Nr1d1, Miga1, Ppp3ca, Pheta1, Tst, Mpst, Gbe1, Zbtb20, Bspry, Birc3, Asnsd1, Asdurf, Kpna1, Gas7, Gnaq, Aldh1a7, Limd2, Gm973,
Foxp1, Tsacc, Cct3, Lims1, Ahcyl2, Sap25, Cxcl3, Aqp5, Unc13d, Tmed2, Rgl2, Mims2, Scgb1c1, Cimap1a, Sufu, Actr1a, Wipi1, Pxmp4, Mcat, Ube2f, Gm33989, Shcbp1, Gm45871, Idi1, Yipf3,
Polr1c, Tasp1, Pcm1, Rps21, Magi1, Ncor2, Tuba8, Oaz2, Bmf, Dcaf15, Lamp3, Mov10l1, Mlc1, Lig3, Nav2, Dnajc28, Rcan1, B230307C23Rik, Setd1a, Shisa5, Paip1, Tep1, Exoc5, Ap5m1, Zfp760,
Pcyt1a, Myl12b, Baiap2, Lrp2, Trim21, Zscan20, Ormdl3, Nf2, Ube3b, Kctd10, Dolpp1, Tnfrsf17, Wdr45, Ece1, Tlr5, Mtss1, Erdr1x, Litaf, Cavin2, Sec23a, Lactb, Gemin2, Selenok, Hacl2, Pdlim2,
Esrp2, Tvp23a, Ppp1r16a, Foxh1, Atf7, Polr2e, Tmem125, Zfp963, Scarf1, Rilp, Smpd3, Map3k3, Rbm20, Igsf23, Rhbdf2, Zkscan5, Zkscan14, Inip, Zfp526, Dedd2, Atp6v0a4, Adamts10, Blcap, Cthrc1, Specc1,
Sys1, Pax7, Il31ra, Susd2, Tgoln2, Tgoln1, Zfp623, Gm536, Epb41l5, Zfp821, Tmod3, Cyp2b10, Ate1, Eya2, Cry2, Myog, Wdr5b, Psap, Prob1, Mzb1, Med1, Brd7, Tmprss4, Aco1, Pygo2,
Prrc2b, Xpo1, Mtch1, Dnajc5b, Gm815, Gfap, Cdc42bpg, Ipo11, Saa3, Klhdc7a, Tcstv3, Gas2l1, Metap1d, Pla2g4f, Ltbp3, Ppme1, C2cd3, Tspan9, Ephb3, Nup155, Hmgcll1, Pcnt, Elovl6, Ctnna1, Scnn1a,
Cers2, Anxa9, Eif2b5, Clic4, Pym1, Dgka, Ammecr1l, Fam167a, Six5, Rnf13, Mtmr6, Gnb2, Tpra1, Mcm2, Tnfrsf12a, Thoc6, Hcfc1r1, Ttc13, Arv1, Hscb, Chek2, Zfp120, Add3, Krtap1-5, Krtap1-4,
Lmod1, Mknk2, Krt13, Uck1, Tkt, P4hb, Mthfd1, Gabpb1, Ciita, Usp36, Paip2, Pdlim5, Mob2, Cox14, Erbb3, Krt8, Sp1, Samd8, Dusp13, Muc1, Pip5k1b, Schip1, Pi16, Spata31d1a, Lbr,
Sf3b1, Fbxo47, Trap1, Trio, Mbd6, Ltb4r2, Ltb4r1, Ddit3, Cideb, Zfp503, Nt5c2, Wbp1l, Arl4c, Nkx2-1, Riok1, Mien1, Cage1, Setdb2, Gm45935, Cab39l, Nrde2, Trim2, Zfp873, Zdhhc7, Gprc5a,
Gins2, Ralb, Ndufb3, Hycc2, Iqgap1, Relch, Pign, Dhx36, Txnrd2, Comt, Cactin, Slc12a1, Spi1, Myo9b, Haus8, Usp6nl, Tef, Tmco6, Ubn2, Lrig3, Ndufa5, Asb15, Src, Arln, Taf15,
Bard1, Fgfbp3, Btaf1, Sqstm1, Ovgp1, Slco2a1, Cisd3, Maea, Tmtc3, Cep290, Tmem50b, Cbx7, Zdhhc1, Scx, Cst9, Psme1, Prag1, Fitm1, Gdf11, Trmt2a, Topors, Tzmp1, Ranbp1, Akt2, Ntmt1,
Slc44a3, Pkd2l1, Ly75, Calr, Sftpc, Kctd5, Bcan, Mettl18, BC055324, Shc1, Cks1b, Klhl26, Bdnf, Slurp1, Lypd2, Rps27l, Gm20939, Serpinh1, Pkm, Ccni, 2010109A12Rik, Mtmr10, Inpp5e, Sprr2a2, Sprr2a1,
Rasl12, Ocln, Rbm27, Ca4, Naa60, Hk1, Zfp958, Zmat4, Slc52a3, Ints4, Srrt, Tti2, Spata18, Sgcb, Mvd, Prss8, Ulk4, Mthfr, Clcn6, Lyst, Cbx8, Tcaim, Por, Timm21, Fbxo15,
Mrpl11, Ube2d3, Pars2, Oasl1, Slc25a23, Crb3, Ppp2r1a, Orai3, Pds5b, Timm10b, Arfip2, Ppa2, Pcf11, Rplp0, Liph, Tbc1d10b, Mylpf, Dym, Mia2, Rhag, Hspb8, Agxt, Rnf40, Cfap119, Zscan10,
Zfp13, Ccdc97, Tjp3, Pip5k1c, Evi5l, Mrpl34, Dda1, Abhd8, Castor1, Asb5, Lyz3, Apba1, Plcxd2, Irag1, Clmn, Arhgap12, Smarca2, Tmem106a, P2rx4, Tjp2, Ldlrad1, Sar1a, Wdr70, Ivl, Ppp6c,
Tial1, Per3, Cep131, Fitm2, Aplf, Il17rc, Eif2ak3, Kmt5c, Tpst2, Arhgap24, Med31, Bsg, 4930563E22Rik, 6430548M08Rik, Slc22a23, Klhl24, Fkbp4, Vnn3, Shroom3, C2cd2l, Rnf169, Kmt2a, Ube2i, Ints13, Fgfr1op2,
Serpina6, Zfp207, Uqcrq, Gdf9, Rabepk, Mrps16, Dnajc9, Zfp106, Snap23, Pdgfa, Syt15, Upk3bl, Tcf3, Rbm18, Nrbf2, Mrrf, Tmem259, Cnn2, Pptc7, Uspl1, Tmem59l, Prdm4, 4930550C14Rik, Cd47, Rsbn1,
Radil, 9930012K11Rik, Retsat, Entpd3, Elmod3, Mdfic, Taok1, Prkcz, Npm2, Lrrc10b, Akr1c14, Ruvbl2, Gys1, Echdc3, Limk2, Tmem171, Pofut1, Plagl2, Ninj2, Mal2, Arhgap18, Tpm3, Elac2, Map3k9, Emsy,
Etfrf1, Dnai7, Slc25a19, Spsb2, Lefty2, Nedd4l, Higd1a, Rnf8, Kif13a, Tmem242, Dusp11, Slc44a2, Pank3, Polr3h, Ccdc85c, Crip2, Mrps30, Abhd11, Prmt2, Actr10, Lin52, H2-T10, Aldh6a1, Kcnk5, Lacc1,
Ccdc122, Nckap5l, Tekt2, Acsbg3, Acsbg2, Rhbdd2, Duxf4, Oard1, Nfya, Gatd3a, Tpcn2, Lipt1, Adam19, Usp5, Cdca3, Lrch4, Fbxo24, Batf, Thbs1, Paf1, Med29, Ptk6, G3bp1, Filip1, Znhit1,
Plod3, Naa25, Tmem91, B9d2, Castor2, Nudt15, Map3k8, Desi2, Atp6ap1, Nrbp2, Tubb4b, Obi1, Dhrs9, Fxr2, Fbxw7, Ctsd, Lpar3, Zscan12, Zfp458, Mroh1, Ptbp1, Tceal9, Lrrc51, Dlgap4, Gadd45g,
Eva1a, Ippk, Grb7, Cav1, Rbis, Lrrcc1, Prps2, Gm38396, Tent2, Brip1, Zfp710, Trmt10b, Arfgef2, Amotl2, Zfp97, Zfp932, Rnaseh2a, Prdx2, Nup58, Mcrip2, Trib1, Zfp74, Cep20, Bcl2a1c, Kifc1,
Tedc1, Lime1, Crip1, Adgrf2, Sftpa1, Gm15517, Mpeg1, Invs, Hmgcs1, Erp44, Eppk1, Rrp9, Parp3, Naa35, Rbpjl, Matn4, Scaf4, Arhgef1, Cystm1, Tiam1, Pmvk, Cnot8, Srpk2, Pik3ca, Thap4,
Adgrf5, Slco4c1, Leprot, Dlc1, Txn2, Cit, Bcl3, Slc33a2, Gpt, Txn1, Fosl2, Ccdc150, Tab1, Dusp18, 4921536K21Rik, Adprs, Pag1, Cdc50a, Suds3, Cfdp1, Ndufaf3, Hyal2, Htra2, Dqx1, Dalrd3,
Cyp2f2, Nfyc, Txnip, Hps5, Gtf2h1, Gm10033, Ccdc90b, Mycbp2, Acer3, Rab11fip2, Zfp53, Mettl21c, Il18r1, Ccdc120, Aftph, Plppr2, Cnn3, Nsd3, Letm2, Fnbp1l, H6pd, Znrf3, Syt7, Prkcsh, Odad3,
Ugt1a6a, Ndufa12, Il17b, Lrig1, Mrpl54, Apba3, Rpl15, Nkiras1, Asxl2, Tcf4, Ddx49, Cope, Taf10, Eprs1, Kdm4b, Nectin2, Mab21l4, Galc, Rps26, Btg1, Bmp2, Traf3ip2, Sec14l3, Cemip2, Psat1,
Tdrd7, Xxylt1, Pias4, Faf1, Ergic3, 6430550D23Rik, Timm22, Rab4b, Mia, Prpsap2, Crocc2, Arfgef3, N4bp2, Parva, Rcan2, Gm5544, Nrp2, Tspan8, Galk1, Ascc2, Snx11, Hibadh, Abl2, Sf3b5, Kcnk2,
Ypel3, Depdc5, Cldn18, Pla2g1b, Ttc36, Tmem25, Ccser2, Dgkz, Tmem139, Casp2, Plec, Abcc6, Tomm20l, Nop14, Grk4, Atp5mc2, Kdg4, Ccdc68, Oplah, Rfx1, Cradd, Cyb5r3, Crkl, Gramd1c, H3c13,
Msh5, Fam168a, Clic1, Ap2m1, Dnaja1, Palb2, Dctn5, Sertad4, Ctps1, Erbb2, C2cd5, Slc37a4, Pdcd6, Aldh9a1, Orai2, Hcfc2, Mnmip1, Rundc1, Ptges3l, Ppm1k, Gstt3, E4f1, Prcd, Gm6712, Eml4

Factor: Ttf1 (transcription termination factor, RNA polymerase I)
